Organism: Homo sapiens
Source: Human Phenotype Ontology gene annotations

Genes with this phenotype in their diseases (2):
- COA8 (cytochrome c oxidase assembly factor 8): mitochondrial complex IV deficiency, nuclear type 17 (OMIM:619061, 6/6)
- IBA57 (iron-sulfur cluster assembly factor IBA57): Multiple mitochondrial dysfunctions syndrome type 3 (ORPHA:363424, frequent)

Phenotype: Cavitating leukodystrophy
A type of leukodystrophy characterized by multiple small cavitations typically in the periventricular and deep cerebral white matter. The cavitations are visible as a central cavity with cerebrospinal fluid-like signal intensity.
Identifier: HP:0033369
Parent terms: is a Leukodystrophy
